Organism: Homo sapiens
Source: Harmonizome
curated annotations of genes with molecular functions

TIRAP, TLR1, TLR10, TLR6 (Toll-like receptor 2 binding; Interacting selectively and non-covalently with a Toll-like 2 protein, a pattern recognition receptor that binds microbial pattern motifs to initiate an innate immune response. (Gene Ontology, GO_0035663))
GRHPR (hydroxypyruvate reductase [NAD(P)H] activity)
PGAP1 (phosphatidylinositol deacylase activity)
LCMT1 (protein C-terminal leucine carboxyl O-methyltransferase activity)
TPH1, TPH2 (tryptophan 5-monooxygenase activity; Catalysis of the reaction: L-tryptophan + tetrahydrobiopterin + O2 = 5-hydroxy-L-tryptophan + 4-alpha-hydroxytetrahydrobiopterin + H2O. (Gene Ontology, GO_0004510))
GYG1, GYG2 (glycogenin glucosyltransferase activity; Catalysis of the reaction: UDP-glucose + glycogenin = UDP + glucosylglycogenin. (Gene Ontology, GO_0008466))
SELENBP1 (methanethiol oxidase activity)
PPCS (phosphopantothenate--cysteine ligase activity; Catalysis of the reaction: CTP + (R)-4'-phosphopantothenate + L-cysteine = CMP + diphosphate + (R)-4'-phosphopantothenoyl-L-cysteine. Cysteine can be replaced by some of its derivatives. (Gene Ontology, GO_0004632))
ADRB2, GPR88 (beta2-adrenergic receptor activity; Combining with epinephrine or norepinephrine to initiate a change in cell activity via activation of a G protein, with pharmacological characteristics of beta2-adrenergic receptors. (Gene Ontology, GO_0004941))
METTL1 (tRNA (guanine(46)-N7)-methyltransferase activity)
IFNL1 (interleukin-28 receptor binding; Interacting selectively and non-covalently with the interleukin-28 receptor. (Gene Ontology, GO_0032003))
PM20D1 (carbamoyl-phosphate synthase (ammonia) activity; Catalysis of the reaction: 2 ATP + CO(2) + H(2)O + NH(4)(+) = 2 ADP + carbamoyl phosphate + 5 H(+) + phosphate. (Gene Ontology, GO_0004087))
AKAP5, GNAS, NEDD4, PDE4D, NHERF1 (beta-2 adrenergic receptor binding; Interacting selectively and non-covalently with a beta-2 adrenergic receptor. (Gene Ontology, GO_0031698))
NAA80, PANK1, PANK3, TAF1 (acetyl-CoA binding)
FAHD1 (acetylpyruvate hydrolase activity; Catalysis of the reaction: acetylpyruvate + H(2)O = acetate + H(+) + pyruvate. (Gene Ontology, GO_0018773))
ACD, CLN3, CLN6, MANF, PPT1, TREM2 (sulfatide binding)
NPY, PPY, PYY (neuropeptide Y receptor binding; Interacting selectively and non-covalently with a neuropeptide Y receptor. (Gene Ontology, GO_0031841))
FEM1C, RPGRIP1L (prostanoid receptor binding; Interacting selectively and non-covalently with a prostanoid receptor. (Gene Ontology, GO_0031862))
NUDT22 (GDP-mannose hydrolase activity)
TMEM86B (D-lysine 5,6-aminomutase activity)
FOLH1 (Ac-Asp-Glu binding)
ALG2 (glycolipid 1,6-alpha-mannosyltransferase activity)
SQOR (glutathione-dependent sulfide quinone oxidoreductase activity)
ACACA, ACACB (acetyl-CoA carboxylase activity; Catalysis of the reaction: ATP + acetyl-CoA + HCO3- = ADP + phosphate + malonyl-CoA. (Gene Ontology, GO_0003989))
FPR2, GBA1 (scavenger receptor binding; Interacting selectively and non-covalently with scavenger receptors, a family of proteins that are expressed on myeloid cells and are involved in the uptake of effete cellular components and foreign particles. (Gene Ontology, GO_0005124))
GALP, GALR1, GALR2, GALR3 (galanin receptor activity; Combining with galanin to initiate a change in cell activity. (Gene Ontology, GO_0004966))
ITPK1 (inositol-1,3,4-trisphosphate 5-kinase activity; Catalysis of the reaction: 1D-myo-inositol 1,3,4-trisphosphate + ATP = 1D-myo-inositol 1,3,4,5-tetrakisphosphate + ADP + 2 H(+). (Gene Ontology, GO_0052726))
IMPA1, PDXK (lithium ion binding; Interacting selectively and non-covalently with lithium ions (Li+). (Gene Ontology, GO_0031403))
SLC6A6 (taurine:sodium symporter activity; Catalysis of the transfer of a solute or solutes from one side of a membrane to the other according to the reaction: taurine(out) + Na+(out) = taurine(in) + Na+(in). (Gene Ontology, GO_0005369))
SCTR (secretin receptor activity; Combining with secretin to initiate a change in cell activity. (Gene Ontology, GO_0015055))

Collection: GO Molecular Function Annotations 2025
